AFF4 (ALF transcription elongation factor 4)
Homo sapiens, RegNetwork

Targets (5):
CCNT1, CDK9, MLLT1, SIAH1, TRAF2
